chronic obstructive pulmonary disease
Homo sapiens, Harmonizome dataset HPO Gene-Disease Associations

Link: http://compbio.charite.de/hpoweb/showterm?id=HP:0006510
Set type: phenotype
Association: gene-phenotype associations by mapping disease genes to disease phenotypes
Measurement: association by data aggregation

Genes (22):
- ARVCF (ARVCF delta catenin family member)
- COMT (catechol-O-methyltransferase)
- CTLA4 (cytotoxic T-lymphocyte associated protein 4)
- CYBA (cytochrome b-245 alpha chain)
- CYBB (cytochrome b-245 beta chain)
- DNAAF4 (dynein axonemal assembly factor 4)
- DNASE1L3 (deoxyribonuclease 1L3)
- GLA (galactosidase alpha)
- GP1BB (glycoprotein Ib platelet subunit beta)
- HIRA (histone cell cycle regulator)
- HLA-DPB1 (major histocompatibility complex, class II, DP beta 1)
- MMP1 (matrix metallopeptidase 1)
- NCF1 (neutrophil cytosolic factor 1)
- NCF2 (neutrophil cytosolic factor 2)
- NCF4 (neutrophil cytosolic factor 4)
- PRTN3 (proteinase 3)
- PTPN22 (protein tyrosine phosphatase non-receptor type 22)
- SERPINA1 (serpin family A member 1)
- TBX1 (T-box transcription factor 1)
- UFD1 (ubiquitin recognition factor in ER associated degradation 1)
- WAS (WASP actin nucleation promoting factor)
- WIPF1 (WAS/WASL interacting protein family member 1)
